Gene list: CDC11
Organism: Saccharomyces cerevisiae
Source: YeastEnrichr library PPI Hubs BioGRID 2018
Set type: interaction partners of the named gene

Genes (72):
CDC3, CLA4, SBP1, BEM4, ZDS2, NIS1, CDC10, SMT3, AAT2, YHR033W, CDC12, GIN4, AMOTL2, ISR1, IKS1, ATG8, SIZ1, ULS1, TIF4632, ACT1, LPX1, SPO14, SHS1, CDC5, BUD4,
HOF1, TOS3, YCK1, RAD53, KNS1, SEPT2, SYP1, HSP30, TOP2, TIF4631, PUF3, ELM1, PHO85, KKQ8, CDC37, UBE2I, GIC2, ULP1, CMK1, FMP27, BNI5, GIC1, DSN1, CTF19, KIN2,
UBC9, NAP1, SPR28, CDC28, UBP15, NFI1, TUB1, SP100, NAB2, PDI1, CDC11, KCC4, TSC11, CCT3, SAT4, SSB2, BIK1, RPN1, CLU1, CTK2, MCK1, HSL1
